Organism: Danio rerio
Source: FishEnrichr library GO Biological Process GeneRIF Predicted zscore
Set type: genes predicted for the term from their co-expression with genes already linked to it

Genes (80):
- ahctf1 (AT-hook containing transcription factor 1)
- ambra1b (autophagy and beclin 1 regulator 1b)
- anln (anillin, actin binding protein)
- asic1b (acid sensing ion channel subunit 1b)
- aspm (assembly factor for spindle microtubules)
- asz1 (ankyrin repeat, SAM and basic leucine zipper domain containing 1)
- bmi1a (BMI1 proto-oncogene, polycomb ring finger a)
- bmp15 (bone morphogenetic protein 15)
- brca2 (BRCA2 DNA repair associated)
- buc (bucky ball)
- ca15b (carbonic anhydrase 15b)
- caprin2 (caprin family member 2)
- ccnb2 (cyclin B2)
- cep290 (centrosomal protein 290)
- cep72 (centrosomal protein 72)
- cfap298 (cilia and flagella associated protein 298)
- cfap53 (cilia and flagella associated protein 53)
- chd7 (chromodomain helicase DNA binding protein 7)
- chd8 (chromodomain helicase DNA binding protein 8)
- ctnna1 (catenin alpha 1)
- ctsba (cathepsin Ba)
- ctsk (cathepsin K)
- cul4b (cullin 4B)
- dnmt1 (DNA methyltransferase 1)
- drc4 (dynein regulatory complex subunit 4)
- dtl (denticleless E3 ubiquitin protein ligase adapter)
- epcam (epithelial cell adhesion molecule)
- foxo4 (forkhead box O4)
- gnb1a (G protein subunit beta 1a)
- hmmr (hyaluronan mediated motility receptor)
- hspa5 (heat shock protein family A (Hsp70) member 5)
- htt (huntingtin)
- ippk (inositol-pentakisphosphate 2-kinase)
- irag2 (inositol 1,4,5-triphosphate receptor associated 2)
- irf3 (interferon regulatory factor 3)
- itgb8 (integrin subunit beta 8)
- itpr3 (inositol 1,4,5-trisphosphate receptor, type 3)
- jag1a (jagged canonical Notch ligand 1a)
- jmjd6 (jumonji domain containing 6, arginine demethylase and lysine hydroxylase)
- kdm6ba (lysine demethylase 6Ba)
- kif11 (kinesin family member 11)
- kif17 (kinesin family member 17)
- kmt2a (lysine methyltransferase 2A)
- llgl1 (LLGL scribble cell polarity complex component 1)
- llgl2 (LLGL scribble cell polarity complex component 2)
- lmo7b (LIM domain 7b)
- lnx2b (ligand of numb-protein X 2b)
- mecp2 (methyl CpG binding protein 2)
- micall2a (mical-like 2a)
- micall2b (mical-like 2b)
- mid1ip1l (MID1 interacting protein 1, like)
- mycbp2 (MYC binding protein 2)
- myh9a (myosin, heavy chain 9a, non-muscle)
- mylipa (myosin regulatory light chain interacting protein a)
- myo1ea (myosin IEa)
- ncapd2 (non-SMC condensin I complex, subunit D2)
- npc1 (Niemann-Pick disease, type C1)
- numb (NUMB endocytic adaptor protein)
- onecutl (one cut domain, family member, like)
- pak4 (p21 protein (Cdc42/Rac)-activated kinase 4)
- pitpnaa (phosphatidylinositol transfer protein, alpha a)
- piwil2 (piwi-like RNA-mediated gene silencing 2)
- plk1 (polo-like kinase 1 (Drosophila))
- plxnb2a.1 (plexin b2a, tandem duplicate 1)
- ppp1r12a (protein phosphatase 1, regulatory subunit 12A)
- rab8a (RAB8A, member RAS oncogene family)
- rnpc3 (RNA-binding region (RNP1, RRM) containing 3)
- rock2a (rho-associated, coiled-coil containing protein kinase 2a)
- sass6 (SAS-6 centriolar assembly protein)
- slc16a3b (solute carrier family 16 member 3b)
- slc25a25a (solute carrier family 25 member 25a)
- smyd2a (SET and MYND domain containing 2a)
- stk36 (serine/threonine kinase 36 (fused homolog, Drosophila))
- stra6 (signaling receptor and transporter of retinol STRA6)
- tjp3 (tight junction protein 3)
- tnpo2a (transportin 2a)
- top2a (DNA topoisomerase II alpha)
- trpm7 (transient receptor potential cation channel, subfamily M, member 7)
- twsg1a (twisted gastrulation BMP signaling modulator 1a)
- znf16l (zinc finger protein 16 like)

Set: Golgi vesicle transport (GO:0048193)
